monoacylglycerol catabolic process
Mus musculus, Gene Ontology annotations

The chemical reactions and pathways resulting in the breakdown of monoacylglycerol, any ester of glycerol in which any one of its hydroxyl groups has been acylated with a fatty acid, the other being non-esterified.

Identifier: GO:0052651
Synonyms: monoacylglycerol breakdown; monoacylglycerol catabolism; monoacylglycerol degradation
Parent terms: is a monoacylglycerol metabolic process; is a acylglycerol catabolic process
Aspect: biological process
Evidence codes: IBA biological aspect of ancestor; IDA direct assay; IEA electronic annotation; ISO sequence orthology; ISS sequence or structural similarity

Genes annotated directly (7):
- Abhd12 (abhydrolase domain containing 12): involved in, IDA PMID:30237167; IBA; IEA; ISO
- Abhd12b (abhydrolase domain containing 12B): involved in, IBA
- Abhd6 (abhydrolase domain containing 6): involved in, IDA PMID:26491015
- Mgll (monoglyceride lipase): involved in, IDA PMID:20554061; ISO; IEA
- Abhd16b (abhydrolase domain containing 16B): involved in, IBA
- Faah (fatty acid amide hydrolase): involved in, ISS; ISO; IEA
- Abhd16a (abhydrolase domain containing 16A): involved in, IDA (has input 1-monolinolein) PMID:25290914; IDA PMID:25290914; IBA; IEA; 1 more
